signal peptidase activity
Caenorhabditis elegans, Gene Ontology annotations

An endopeptidase that cleaves a hydrophobic, N-terminal signal or leader sequences from mitochondrial, secreted and periplasmic proteins.

Identifier: GO:0009003
Parent terms: is a endopeptidase activity
Aspect: molecular function
Evidence codes: EXP inferred from experiment; IEA electronic annotation; ISS sequence or structural similarity

Genes annotated directly (2):
- mppb-1 (Mitochondrial-processing peptidase subunit beta): enables, EXP PMID:16788047; IEA; ISS
- sec-11 (Signal peptidase complex catalytic subunit SEC11): enables, IEA
